open neural tube
Mus musculus (genes given as human orthologs), Harmonizome dataset MPO Gene-Phenotype Associations

failure of completion of the last step in the formation of the neural tube, where the paired neural folds are brought together and fuse at the dorsal midline (Mammalian Phenotype Ontology, MP_0000929)

Link: http://www.informatics.jax.org/searches/Phat.cgi?id=MP:0000929
Set type: phenotype
Association: gene-phenotype associations from phenotyping studies of knockout mice
Measurement: association by various assays depending on phenotype

Genes (169):
TFB1M, KAT2A, ARID1A, ZIC2, MED31, ALX3, ALX1, SEC24B, FREM2, FOXC2, FGF8, MED12, SRD5A3, LRP6, MTHFD1, ATP2C1, SUFU, OTX2, USP9X, RAB23, PHACTR4, ZIC3, HGS, MESP2, IFT57,
PTK7, FEN1, GRHL3, PTPN11, BRD1, PALLD, SHB, SALL2, SESTD1, F2R, PAK2, FGFR1, KMT2B, LARP7, LMO4, TGFB2, SUZ12, PLXNB2, TCOF1, LIAS, CYP26A1, MDFI, KDM2B, KDM6A, SCRIB,
MARCKSL1, CCDC160, ATMIN, DNMT1, FKBP8, DLX5, KIF3B, TCTN2, RAPGEF2, SP8, QKI, BCL10, IFT140, COQ7, ZEB2, IFT122, OVOL2, RBM12, NCKAP1, ITGB1, IPMK, SNX13, FBXW7, FKBP1A, ITPK1,
CITED2, ENPP2, EHMT1, ZNF148, DLX6, DACT1, GLRX3, FOXB1, TSC1, PAX3, VANGL2, PTPN9, MYC, PLPP3, GPR161, PDGFC, SLC25A19, XIST, MARCKS, NUMB, GRIP1, AXIN2, TRAF4, SALL4, MBD4,
IFT88, DVL2, DLC1, HIF1A, EHMT2, DEAF1, DNMT3B, LASP1, TWIST1, TFAP2A, TMEM67, TGFB1, DNMT3L, APAF1, GRHL2, ZIC5, ABI1, BRCA1, PRRX1, BMP2, PTEN, CFL1, KDM8, CYFIP1, MAP3K4,
IFT172, MTHFD1L, ZFP36L1, SS18, ARL13B, SP2, EP300, HIRA, RAD9B, TSC2, TMED2, CRB2, WNT3A, AMBRA1, RERE, KITLG, TBXT, TERC, CSK, DYNC2LI1, AGO2, SETD2, FBXL5, TENM4, ZEB1,
MAP3K7, TRPM6, PDGFRA, CHTOP, TULP3, CREBBP, ERF, SKI, LMX1A, MED24, IFT38, SHROOM3, NOG, PKD1, FOXP4, BRCA2, PTCH1, DDX11, RPL38
